GO term: negative regulation of metaphase/anaphase transition of cell cycle
Species: Bos taurus
Database: Gene Ontology annotations
Description: Any process that stops, prevents or reduces the frequency, rate or extent of metaphase/anaphase transition of cell cycle.
Identifier: GO:1902100
Synonyms: down regulation of metaphase/anaphase transition of cell cycle; down-regulation of metaphase/anaphase transition of cell cycle; downregulation of metaphase/anaphase transition of cell cycle
Parent terms: is a negative regulation of cell cycle phase transition; is a regulation of metaphase/anaphase transition of cell cycle
Regulates: negatively regulates metaphase/anaphase transition of cell cycle
Child terms with annotated genes: negative regulation of mitotic metaphase/anaphase transition (21); negative regulation of metaphase/anaphase transition of meiotic cell cycle (2)
Aspect: biological process
Evidence codes: IEA electronic annotation

Genes annotated directly (1):
- TTK (TTK protein kinase): involved in, IEA

Further genes annotated to more specific terms (21):
TRIP13, LOC780876, FBXO5, TEX14, MAD1L1, ZWILCH, TPR, KNTC1, BUB1B, BIRC5, MOS, HASPIN, RAD21, A0ACM8Q8X2, ZW10, LOC101904477, SPDL1, BUB3, PLK1, ZWINT, BUB1
